PMC2785769__F7
Homo sapiens, Harmonizome dataset PFOCR Pathway Figure Associations 2024

Proposed pathways for promotion (A) and progression genes (B) influenced by TLR4 (Pathway Figure Optical Character Recognition, )

Study: PMC2785769
Link: https://pfocr.wikipathways.org/figures/PMC2785769__F7.html
Set type: pathway
Association: protein-pathway associations extracted from figures in published literature
Measurement: association by literature curation

Genes (21):
AREG, ARG1, CCL5, CCR2, CHST1, CXCL2, EGFR, EREG, GJA1, HBEGF, HMGA1, MYC, ODC1, PTHLH, RAN, S100A8, SPP1, TIMP2, TLR4, TNC, UTRN
